# protein hexamerization

Organism: Xenopus tropicalis
Source: Gene Ontology annotations
Aspect: biological process
Evidence codes: IEA electronic annotation; ISS sequence or structural similarity

The formation of a protein hexamer, a macromolecular structure consisting of six noncovalently associated identical or nonidentical subunits.

Genes annotated directly (4):
- fignl1 (fidgetin-like 1): acts upstream of or within, ISS
- letm1 (leucine zipper-EF-hand containing transmembrane protein 1): acts upstream of or within, ISS
- prps2 (phosphoribosyl pyrophosphate synthetase 2): acts upstream of or within, ISS
- spast (spastin): acts upstream of or within, ISS; IEA

Identifier: GO:0034214
Synonyms: protein hexamer assembly; protein hexamer biosynthesis; protein hexamer biosynthetic process; protein hexamer formation
Parent terms: is a protein complex oligomerization
